microRNA set: Hoxb7
Species: Mus musculus
Database: miEAA, miRTarBase mature

microRNAs (1):
mmu-miR-204-5p
